# PIP(18:2(9Z,12Z)/20:2(11Z,14Z))

Organism: Homo sapiens
Source: Harmonizome dataset HMDB Metabolites of Enzymes
Set type: metabolite
Association: protein-metabolite associations by manual literature curation
Measurement: association by literature curation

Genes (80):
- PITPNM2 (phosphatidylinositol transfer protein membrane associated 2)
- PLCXD1 (phosphatidylinositol specific phospholipase C X domain containing 1)
- PISD (phosphatidylserine decarboxylase)
- PLSCR4 (phospholipid scramblase 4)
- PIGS (phosphatidylinositol glycan anchor biosynthesis class S)
- PLSCR1 (phospholipid scramblase 1)
- PLEKHA8 (pleckstrin homology domain containing A8)
- ATP10B (ATPase phospholipid transporting 10B (putative))
- PITPNM1 (phosphatidylinositol transfer protein membrane associated 1)
- PIGL (phosphatidylinositol glycan anchor biosynthesis class L)
- PLCB4 (phospholipase C beta 4)
- PREX1 (phosphatidylinositol-3,4,5-trisphosphate dependent Rac exchange factor 1)
- PIGN (phosphatidylinositol glycan anchor biosynthesis class N)
- ATP8A2 (ATPase phospholipid transporting 8A2)
- PLCZ1 (phospholipase C zeta 1)
- PIGB (phosphatidylinositol glycan anchor biosynthesis class B)
- PLCD4 (phospholipase C delta 4)
- PITPNA (phosphatidylinositol transfer protein alpha)
- ATP11B (ATPase phospholipid transporting 11B (putative))
- ATP8B3 (ATPase phospholipid transporting 8B3)
- PLCH2 (phospholipase C eta 2)
- ATP8B4 (ATPase phospholipid transporting 8B4 (putative))
- ATP10A (ATPase phospholipid transporting 10A (putative))
- PIGU (phosphatidylinositol glycan anchor biosynthesis class U)
- PLCH1 (phospholipase C eta 1)
- PIGH (phosphatidylinositol glycan anchor biosynthesis class H)
- PTEN (phosphatase and tensin homolog)
- ATP9A (ATPase phospholipid transporting 9A)
- PLCD3 (phospholipase C delta 3)
- ASAP1 (ArfGAP with SH3 domain, ankyrin repeat and PH domain 1)
- PLCB2 (phospholipase C beta 2)
- PIGX (phosphatidylinositol glycan anchor biosynthesis class X)
- PIK3CG (phosphatidylinositol-4,5-bisphosphate 3-kinase catalytic subunit gamma)
- PTDSS2 (phosphatidylserine synthase 2)
- TPTE2 (transmembrane phosphoinositide 3-phosphatase and tensin homolog 2)
- INPP5D (inositol polyphosphate-5-phosphatase D)
- PIP4P1 (phosphatidylinositol-4,5-bisphosphate 4-phosphatase 1)
- PIGO (phosphatidylinositol glycan anchor biosynthesis class O)
- PLSCR5 (phospholipid scramblase family member 5)
- PLA1A (phospholipase A1 member A)
- PITPNC1 (phosphatidylinositol transfer protein cytoplasmic 1)
- PIGF (phosphatidylinositol glycan anchor biosynthesis class F)
- ATP8B2 (ATPase phospholipid transporting 8B2)
- PLCB3 (phospholipase C beta 3)
- ATP11C (ATPase phospholipid transporting 11C (ATP11C blood group))
- ATP11A (ATPase phospholipid transporting 11A)
- PIGG (phosphatidylinositol glycan anchor biosynthesis class G (EMM blood group))
- INPPL1 (inositol polyphosphate phosphatase like 1)
- PIGT (phosphatidylinositol glycan anchor biosynthesis class T)
- PLCD1 (phospholipase C delta 1)
- ATP10D (ATPase phospholipid transporting 10D (putative))
- PIGZ (phosphatidylinositol glycan anchor biosynthesis class Z (Gwada blood group))
- PTDSS1 (phosphatidylserine synthase 1)
- PLCB1 (phospholipase C beta 1)
- PIGW (phosphatidylinositol glycan anchor biosynthesis class W)
- PIK3CB (phosphatidylinositol-4,5-bisphosphate 3-kinase catalytic subunit beta)
- ATP8B1 (ATPase phospholipid transporting 8B1)
- PIGM (phosphatidylinositol glycan anchor biosynthesis class M)
- ATP8A1 (ATPase phospholipid transporting 8A1)
- PIK3CD (phosphatidylinositol-4,5-bisphosphate 3-kinase catalytic subunit delta)
- PLCG1 (phospholipase C gamma 1)
- PIGQ (phosphatidylinositol glycan anchor biosynthesis class Q)
- ACAP1 (ArfGAP with coiled-coil, ankyrin repeat and PH domains 1)
- PLCG2 (phospholipase C gamma 2)
- PLCE1 (phospholipase C epsilon 1)
- PITPNM3 (PITPNM family member 3)
- CAVIN2 (caveolae associated protein 2)
- PLCXD2 (phosphatidylinositol specific phospholipase C X domain containing 2)
- PIGV (phosphatidylinositol glycan anchor biosynthesis class V)
- PIK3C3 (phosphatidylinositol 3-kinase catalytic subunit type 3)
- PLSCR2 (phospholipid scramblase 2)
- PLTP (phospholipid transfer protein)
- PLSCR3 (phospholipid scramblase 3)
- PIK3CA (phosphatidylinositol-4,5-bisphosphate 3-kinase catalytic subunit alpha)
- PIGA (phosphatidylinositol glycan anchor biosynthesis class A)
- PIGY (phosphatidylinositol glycan anchor biosynthesis class Y)
- PLCXD3 (phosphatidylinositol specific phospholipase C X domain containing 3)
- PIP4P2 (phosphatidylinositol-4,5-bisphosphate 4-phosphatase 2)
- PIGC (phosphatidylinositol glycan anchor biosynthesis class C)
- PITPNB (phosphatidylinositol transfer protein beta)

Link: http://www.hmdb.ca/metabolites/HMDB09990
